Organism: Drosophila melanogaster
Source: FlyBase phenotype annotations (phenotypic class, or the anatomical structure affected)

Genes whose perturbation gives this phenotype (6):
- exd (extradenticle): exd<1> PMID:9832527
- emc (extra macrochaetae): emc<ip15> (embryonic stage) PMID:7956831
- slp1 (sloppy paired 1): slp1<Δ46G> PMID:7720559
- ems (empty spiracles): ems<3> PMID:7915837
- sog (short gastrulation): sog<1> PMID:3138149
- btd (buttonhead): btd<XG> PMID:7915837; btd<XG> PMID:8892232

Further genes annotated to more specific terms (7):
- apt (apontic)
- bowl (brother of odd with entrails limited)
- cnc (cap-n-collar)
- Dfd (Deformed)
- gcm (glial cells missing)
- mod (modulo)
- Ubx (Ultrabithorax)

Phenotype: mandibular segment
Most anterior of the gnathal segments.
Identifier: FBbt:00000012
Parent terms: is a gnathal segment
Child terms with annotated genes: embryonic mandibular segment (9); larval mandibular segment (1)
